Organism: Homo sapiens
Source: ChEA3 tissue library, endocrine glands
Content: genes co-expressed with the factor in samples of this tissue

Co-expressed genes (300):
CICP27, DNAI7, CALM2P2, YWHAQP5, RPSAP44, CHST5, MIXL1, GFAP, BACH2, LYPD4, GPR85, GTF2IP13, C14orf39, C3orf70, CELF5, FBXO43, CCDC28A-AS1, RP11-624J6.2, LPAR4, RP11-113I24.1, CELF4, MGAT4EP, CACNA1A, GSTO2, DNAJC5G,
PIPOX, ZC2HC1C, DNAJC5B, ANP32BP3, RP11-266L9.1, AC008686.1, PDGFA, SLITRK2, RP11-43P5.1, SRGAP1, SPEF2, FGF23, RPS3AP1, ARHGEF26, RP11-366M4.17, RP11-123M21.2, RPL12P34, RP11-138H8.4, RP11-1072N2.2, RPSAP48, HMGA1P3, OR8B7P, SPO11, RPS24P17, RP13-580B18.2,
SCIN, AC098831.4, OR3A1, DNAL1, GABARAPL3, ATAD3C, RP11-560B16.5, OR8B6P, OR13C3, PCDHB17P, ENSAP1, GARIN1B, RP3-514P16.1, HERC2P7, REEP1, GNMT, PAX3, PRRG3, RP11-257K9.8, CEP135, BMPR1B, HORMAD2, HNRNPA3P12, FHP1, SYNGR4,
LRRC37A, SLC8A3, SPATA22, ACTG1P19, DRGX, MTMR8, DDX50P2, HSPD1P11, CXorf58, PCDHGA10, RP5-1107A17.2, CACNG2, RP11-467L19.8, SINHCAFP3, GLB1L, RP11-603B24.1, RPL23AP62, RPS24P13, RP11-295H24.3, SUN3, AC000367.1, PRG4, DNMT3L, RPS15AP12, SMC1B,
RP11-680E19.1, AC006509.7, CLLU1, CRX, PLEKHA3, CYLC2, KLRK1, RANP4, SLC36A2, FAUP2, RLN2, TPM4P1, RPL23AP28, UBXN2A, PRDM15, GDPGP1, H2AC1, RP11-65N13.6, DIS3L, HAUS1, TLR10, CDC20B, AL360294.1, CCR6, RPS4XP9,
AC073055.2, DBNDD1, PPM1K, IL10, SANBR, RP11-6B6.3, CLDN11, LAMB4, UBTFL9, RPL6P25, TPI1P1, RP11-349N19.2, KCNJ15, NCR1, NKX3-1, DRC7, DNAJC21, RP11-129B9.1, PHACTR1, NPM1P35, RP3-399J4.2, RP11-648O15.1, EFNA5, RAD52, SLC25A48,
SEPTIN12, RP11-277P12.6, ZNF280C, FADS6, USP27X, AC016712.1, SVOP, CHRNB4, HOXD10, THRB, GMFB, ZNG1E, CLN8, ARHGAP42P5, DCAF4L2, RP1-89D4.1, AC115617.2, AC108039.1, HEPACAM, NCALD, TBX6, DNAH3, UBTFL11, BPNT1, SCYL3,
TNFSF13B, RP11-592N21.1, TCP11, RBFOX3, MORN3, BCDIN3D, PCDHB5, TNNI3K, RP11-462B18.1, RPL12P4, RAD51AP2, MYO15A, IARS2P1, EYA1, HMGN1P14, PXDNL, LINC03042, MORC2, RHD, SCGB2A2, TERB1, SCN11A, MTHFD2P1, CTC-281F24.3, LUZP4,
PRAME, ANKRD1, HTATSF1P1, MED19, LCMT2, RPGRIP1, TTC17, MSR1, RBM8B, CIAO3, ZNF688, ZNF26, PLD5, MOGAT3, SUGT1P2, ZNF347, DACT3, RPSAP18, SHC1P2, KLLN, RP11-307L3.2, RP11-567M21.3, RUNX3, EEF1A1P31, RP11-93O17.2,
GP2, ANKS1B, MYADML, DDX4, ARSG, RP11-177B4.1, ZDHHC22, PAGE2B, AFMID, MARCHF6, GPLD1, SP110, RP11-149F8.3, SCRG1, TPM3P9, CFAP210, FBXO45, MYOG, AQP6, TTC39C, HS3ST1, GRK4, ZNF90, RP11-804M7.1, BTN3A2,
CPAP, MAST4, NEIL2, PLAG1, AC111200.2, ZBTB8A, ZNF302, RPSAP74, IL12B, VRK3, ARID5B, RP11-290O12.1, HORMAD1, RP5-890O15.3, PCDHB18P, DCD, HIF3A, RASGEF1B, FAM124A, ACSM6, RPS6KA6, STK31, PPM1N, BCAS4, GFOD1,
RP1-27O5.3, AL928654.7, KCNK10, SUSD5, ARID3A, KCNN1, RPS6P21, DPP6, RP11-544M22.13, RP11-29O13.1, TP73, TEX11, NOVA1, CNKSR2, QTRT2, BUB1, VLDLR, RP3-499B10.3, AL513523.1, AL513523.2, RP11-484L7.1, HMGN2P46, FMNL1, RADIL, VAV1

Transcription factor: SALL4 (spalt like transcription factor 4)
